snRNA processing
Homo sapiens, Harmonizome dataset GO Biological Process Annotations 2023

Any process involved in the conversion of a primary small nuclear RNA (snRNA) transcript into a mature snRNA molecule. (Gene Ontology, GO_0016180)

Link: http://amigo.geneontology.org/amigo/term/GO_0016180
Set type: biological process
Association: gene-biological process associations from curated gene annotations
Measurement: association by literature curation

Genes (20):
- SAGE1 (sarcoma antigen 1)
- USB1 (U6 snRNA biogenesis phosphodiesterase 1)
- INTS2 (integrator complex subunit 2)
- TUT1 (terminal uridylyl transferase 1, U6 snRNA-specific)
- INTS13 (integrator complex subunit 13)
- INTS1 (integrator complex subunit 1)
- INTS8 (integrator complex subunit 8)
- INTS4 (integrator complex subunit 4)
- INTS6 (integrator complex subunit 6)
- INTS14 (integrator complex subunit 14)
- INTS11 (integrator complex subunit 11)
- INTS5 (integrator complex subunit 5)
- INTS7 (integrator complex subunit 7)
- SAGE2P (sarcoma antigen 2, pseudogene)
- INTS6L (integrator complex subunit 6 like)
- INTS10 (integrator complex subunit 10)
- TOE1 (target of EGR1, exonuclease)
- INTS9 (integrator complex subunit 9)
- INTS12 (integrator complex subunit 12)
- INTS3 (integrator complex subunit 3)
